lactate catabolic process
Candida albicans SC5314, Gene Ontology annotations

The chemical reactions and pathways resulting in the breakdown of lactate.

Identifier: GO:1903457
Synonyms: lactate breakdown; lactate catabolism; lactate degradation
Parent terms: is a lactate metabolic process; is a monocarboxylic acid catabolic process
Aspect: biological process
Evidence codes: IBA biological aspect of ancestor

Genes annotated directly (3):
- CAALFM_C100630WA (uncharacterized protein): involved in, IBA
- DLD1 (Dld1p): involved in, IBA
- DLD2 (D-lactate dehydrogenase): involved in, IBA
